Disease: asbestosis
Species: Rattus norvegicus
Database: Alliance of Genome Resources disease annotations
Description: A pneumoconiosis caused by inhalation and retention of asbestos fibers.
Identifier: DOID:10320
Synonyms: Asbestoses; Idiopathic Interstitial Pneumonitis - from Asbestos Exposure; Pulmonary Fibrosis - from Asbestos Exposure
Parent terms: is a pneumoconiosis
Evidence codes: IEA electronic annotation; IEP expression pattern

Associated genes (7):
- Ephx1 (epoxide hydrolase 1): implicated via orthology, IEA based on EPHX1 (Hsa)
- Gstm2 (glutathione S-transferase mu 2): implicated via orthology, IEA based on GSTM1 (Hsa)
- Cyp2e1 (cytochrome P450, family 2, subfamily e, polypeptide 1): marker via orthology, IEA based on CYP2E1 (Hsa)
- Nos2 (nitric oxide synthase 2): marker, IEP PMID:12051993
- Chit1 (chitinase 1): implicated via orthology, IEA based on CHIT1 (Hsa)
- Tnc (tenascin C): marker via orthology, IEA based on TNC (Hsa)
- Gstm1 (glutathione S-transferase mu 1): implicated via orthology, IEA based on GSTM1 (Hsa)
